# ZBTB44 (zinc finger and BTB domain containing 44)

Organism: Homo sapiens
Source: ChEA3 tissue library, circulatory
Content: genes co-expressed with the factor in samples of this tissue

Co-expressed genes (300):
UBN2, N4BP2L2, PHC3, ARID1B, PHIP, MBD5, ZBTB37, BAZ2B, HELB, KMT2C, ZNF445, SHPRH, MKLN1, POU5F2, ARID2, DDHD1, ZNF280D, RPAP2, ZBTB25, ZFP14, LHFPL5, BRWD1, INO80D, POU2F1, AGO3,
TRAPPC3L, SMG1, ZNF506, PTEN, KANSL1L, ZNF37A, SCAF11, NFAT5, ZNF37BP, ATAD2B, FOXN3, NKTR, TIGD1, RCOR3, PCDHA4, PTAR1, NXNL2, SMAD2, ZNF233, ZNF264, NOPCHAP1, ZNF638, USF3, ELF2, LRRC37BP1,
SPATA6L, ZNF347, BLOC1S6, ZDHHC17, ASB4, KLF8, DMTF1, SERPINA10, CLN5, MAK, SHOC1, HIPK3, EPPIN, CYP46A1, KCNJ13, DDX17, KLRD1, EYS, PIAS1, NIPBL, SSBP2, POLR1HASP, TUT4, SPATA6, ZNF529,
LNPEP, FAM241A, DGKH, HMBOX1, SNX13, CCDC125, CCDC30, GOLGA2P5, ZDHHC15, INTS6, EFCAB13, CCDC122, CYB5R4, PGBD2, PFN1P2, RP11-1023L17.1, B4GALNT2, ZNF546, FNTA, ODF2L, RP11-33B1.1, ZNF708, DELEC1, FOXO3, STK3,
CREBZF, KIAA0825, SOX5, NUFIP2, BMS1P1, KPNA5, GLB1L3, ATP10B, RP11-646I6.3, ANKRD10, ACSM2A, REV3L, LRCH3, FGF13, SZT2, MTRFR, ZNF431, TMEM45A, SFT2D2, CFAP69, SMAD4, MIPOL1, KDM7A, TPH2, CYB5R5,
CYSLTR1, CTD-2554C21.2, HTN1, CCDC171, TEX35, PCCA, AP002962.1, KRABD5, AKR1B15, EFHC1, NEDD4, APOL4, STK33, OLA1P3, ZNF471, AP3B2, IGFL4, CFLAR, SYNE2, GALR1, ZC3H11D, FBXL4, NUDT16L2P, AC024560.3, LRIG2,
ZSCAN30, HELZ, JAK2, AAK1, VNN3P, OPHN1, RP11-453N18.1, PRDM5, ZNF154, ASPA, NPAP1, TMC2, TRIM33, ANKRD36BP2, TEX9, ORC4, RBL2, TTC34, VPS13C, MPV17L, PDE6A, MTO1, ADAM32, CDKL5, ABO,
ZNF292, ZNF480, ERVW-1, TAOK1, LYST, KANSL1, MBTD1, LRRTM2, ZMYM2, TET2, EIF4E3, RNPC3, LINC02898, RLIMP1, ARHGEF6, CEP350, GPR155, ZNF678, KCNV1, RP11-153M7.3, CD302, ARL17A, ATP9B, RP11-124L9.2, N4BP2,
CLMN, FCHO2, PTBP2, ATXN7, UNC80, AC073333.1, RP11-749H20.3, SCART1, RP11-203I2.2, RP11-22B10.3, ZEB2, DENND6A, C4orf36, CLK4, WDPCP, SLC35A3, SPEF2, ZNF440, PARP15, ZNF562, DNAJB14, RBM12B, CNTLN, NHLRC2, SMG1P1,
MYO9A, DLEU1, SNRPGP18, INTU, GPATCH2L, NSD3, UBXN7, FAM47E, STARD9, RP11-484L7.2, SCAI, ZNF207, AC008072.1, PUS7L, BPTF, ACSM2B, XRCC2, KCNT2, ZNF791, KIAA2012, ZNF670-ZNF695, ANKLE1, CAPS2, CLEC4E, GPR18,
ZFYVE16, MED13L, CFL1P1, GADL1, C4BPB, AL023806.1, UTS2B, ZNF224, LPP, TAC4, CTD-2311M21.2, PDE7A, KIAA1328, FAM135A, RDH16, XRN1, RBM33, USP33, RP11-386I23.1, TSHZ2, ZNF780B, ATF7IP, DIP2C-AS1, RP11-308D16.2, RGSL1,
ZNF548, NR2C2, TCEANC2, LRRC37B, FTO, ZNF91, SHISA9, PPM1A, CYP4F11, ZNF141, SMCHD1, HNRNPA1P76, RP11-9J18.1, ZBTB20, CREB1, USP15, DICER1, AC092881.1, ZNF615, ALG13, GATAD1, CTDSPL2, ZC3H11A, CRLF3, USP34
